Set: PMC7724863-12860 2020 333 MOESM4 ESM.docx-0-Up-regulated Genes
Species: Homo sapiens
Database: Enrichr library Rummagene signatures
Study: PMC7724863
Set type: gene sets mined from supplementary tables of open-access papers
Resource: https://rummagene.com/

Labelled up (19):
ABCA1, ARID4B, CALD1, CLGN, CTCF, DDX21, DHX29, GLS, HPGD, ILF3, LRRIQ1, NKTR, RSF1, SLC12A8, SLC7A11, SMC3, SMC6, TCF4, USP16
